Relations of Homo sapiens RNA5SP162 in curated interaction databases, through Pathway Commons

RNA5SP162 interacts with TRIM25 (BioGRID) [PMID 29117863].